Organism: Mus musculus
Source: miEAA, miRTarBase mature

microRNAs (8):
mmu-miR-486a-5p, mmu-miR-139-5p, mmu-miR-145a-5p, mmu-miR-181c-3p, mmu-miR-27a-5p, mmu-miR-1264-3p, mmu-miR-27a-3p, mmu-miR-694

microRNA set: Foxo1
